Organism: Candida albicans SC5314
Source: Candida Genome Database phenotype annotations

Genes whose perturbation gives this phenotype (2):
- HWP2 (Hwp2p): null, homozygous diploid, classical genetics, approximately 20% reduction from wild-type levels PMID:20869222; null, heterozygous diploid, classical genetics, approximately 10% reduction from wild-type levels PMID:20869222
- MKC1 (mitogen-activated serine/threonine-protein kinase): null, homozygous diploid, classical genetics, mutant has lower chitin levels PMID:37377417

Phenotype: chemical compound accumulation: decreased (chitin)
Parent terms: is a chemical compound accumulation: decreased
